# VD5

Organism: Caenorhabditis elegans
Source: Alliance of Genome Resources curated wild-type expression

Ventral cord motor neuron, innervates ventral body muscles, probably reciprocal inhibitor

Genes expressed here (36):
- alr-1 (Homeobox ARX homolog alr-1): (L4 larva Ce, in situ reporter) PMID:32814896
- ced-10 (Ras-related protein ced-10): (Nematoda Life Stage, in situ reporter) PMID:11714673
- ceh-100 (Homeobox domain-containing protein): (L4 larva Ce, expression assay) PMID:32814896
- ceh-13 (Homeobox protein ceh-13): (L4 larva Ce, in situ reporter) PMID:32814896
- ceh-18 (Homeobox protein ceh-18;POU domain protein): (L4 larva Ce, in situ reporter) PMID:32814896
- ceh-20 (Homeobox protein ceh-20): (L4 larva Ce, expression assay) PMID:32814896
- ceh-21 (Homeobox protein ceh-21): (L4 larva Ce, in situ reporter) PMID:32814896
- ceh-30 (Homeobox protein ceh-30): (L4 larva Ce, in situ reporter) PMID:32814896
- ceh-38 (Homeobox protein ceh-38;One cut domain family member): (L4 larva Ce, in situ reporter) PMID:32814896
- ceh-39 (Homeobox protein ceh-39): (L4 larva Ce, in situ reporter) PMID:32814896
- ceh-41 (Homeobox domain-containing protein): (L4 larva Ce, in situ reporter) PMID:32814896
- ceh-44 (Homeobox protein cut-like ceh-44): (L4 larva Ce, expression assay) PMID:32814896
- ceh-48 (One cut domain family member): (L4 larva Ce, in situ reporter) PMID:32814896
- ceh-58 (Homeobox domain-containing protein): (L4 larva Ce, expression assay) PMID:32814896
- ceh-74 (Homeobox domain-containing protein): (L4 larva Ce, in situ reporter) PMID:32814896
- ceh-82 (Homeobox domain-containing protein): (L4 larva Ce, in situ reporter) PMID:32814896
- ceh-88 (Homeobox domain-containing protein): (L4 larva Ce, in situ reporter) PMID:32814896
- ceh-89 (Homeodomain-only protein): (L4 larva Ce, expression assay) PMID:32814896
- dop-3 (Dopamine receptor 3): (Nematoda Life Stage, in situ reporter) PMID:33378642
- dve-1 (Homeobox protein dve-1): (L4 larva Ce, in situ reporter) PMID:32814896
- flp-3 (TPLGTMRF-amide): (dauer larva Ce, in situ reporter) PMID:33378642
- hrpu-2 (RRM domain-containing protein): (Nematoda Life Stage, in situ reporter) PMID:29217678
- ina-1 (Integrin alpha ina-1): (L4 larva Ce, in situ reporter) PMID:31461926
- kin-20 (Casein kinase I isoform delta): (L1 larva Ce, in situ reporter) PMID:31910362; (L2 larva Ce, in situ reporter) PMID:31910362
- lin-39 (Homeobox protein lin-39): (L4 larva Ce, in situ reporter) PMID:32814896; (Nematoda Life Stage, expression assay) PMID:31902393; 1 more
- lin-41 (Protein lin-41): (Nematoda Life Stage, expression assay) PMID:35622497
- mab-5 (Homeobox protein mab-5): (L4 larva Ce, in situ reporter) PMID:32814896; (Nematoda Life Stage, in situ reporter) PMID:35226663
- npr-1 (Neuropeptide receptor npr-1): (Nematoda Life Stage, in situ reporter) PMID:11896167
- nsy-7 (Transcription factor nsy-7): (L4 larva Ce, in situ reporter) PMID:32814896
- unc-25 (Glutamate decarboxylase;Glutamate decarboxylase 1): (Nematoda Life Stage, expression assay) PMID:27740909; (Nematoda Life Stage, in situ reporter) PMID:9880574; 2 more
- unc-30 (Homeobox domain-containing protein;Homeobox protein unc-30): (L4 larva Ce, in situ reporter) PMID:32814896; (Nematoda Life Stage, expression assay) PMID:31902393
- unc-46 (Lysosome-associated membrane glycoprotein 5): (Nematoda Life Stage, in situ reporter) PMID:27740909; (Nematoda Life Stage, in situ reporter) PMID:33378642
- unc-47 (Vesicular GABA transporter): (Nematoda Life Stage, in situ reporter) PMID:9349821; (Nematoda Life Stage, in situ reporter) PMID:27740909; 1 more
- unc-55 (Nuclear hormone receptor unc-55): (Nematoda Life Stage, in situ reporter) PMID:23376536
- unc-62 (Homeobox protein unc-62): (L4 larva Ce, in situ reporter) PMID:32814896
- zag-1 (Zinc finger E-box-binding homeobox protein zag-1): (L4 larva Ce, in situ reporter) PMID:32814896

Identifier: WBbt:0004601
Parent terms: is a ventral cord neuron; is a VD neuron
